Set: Sebocystomatosis
Species: Homo sapiens
Database: Enrichr library Rare Diseases AutoRIF ARCHS4 Predictions
Set type: genes associated with a disease
Resource: https://amp.pharm.mssm.edu/geneshot/

Genes (200):
ABTB1, ADGRB1, ADGRE1, ADGRE3, ADGRE5, ADGRF4, AFF4, AHNAK, AHNAK2, AL109923.1, ALOX12B, ANO6, ANXA8, ANXA8L1, ARHGAP21, ARSJ, ASPRV1, ATL3, ATP10D, ATP11B, ATP2B4, BICC1, BLTP1, CALD1, CALML3,
CAPN2, CAPNS2, CAST, CAV1, CCDC80, CD109, CD46, CD59, CDC42EP3, CDH11, CDH13, CDSN, CEACAM3, CERS3, CHGB, CLCA2, CLMP, COL16A1, COL17A1, CREB5, CSNK1A1, CTBS, CXCR1, DDR2, DEFB4A,
DIP2B, DMKN, DOCK5, DPRX, DSC1, DSC3, DSG1, DSG3, DSP, DST, ELL2, ENPP2, EPG5, ERBIN, F3, FAM114A1, FBN1, FGFBP1, FKBP9, FLG2, FNIP1, FPR1, FRMD6, FRY, GCG,
GJB2, GJB3, GJB5, GJB6, GLIPR2, GLS, GNG12, GPR87, HAPSTR1, HIPK3, HR, HTRA1, IFFO2, IL1RAP, IL20RB, IL36RN, IQGAP1, IRF6, ITGAV, ITGB1, ITM2B, IVL, KCTD12, KIF13A, KLK5,
KLK7, KPLCE, KRT1, KRT14, KRT16, KRT2, KRT5, KRT6A, KRT6B, KRT6C, KRT75, KRTDAP, LAMA3, LAMB3, LAMC2, LAMP2, LAMTOR5P1, LANCL2, LCE2B, LCE2D, LEPROT, LGALS7, LGALS7B, LIMA1, LORICRIN,
MACF1, MBNL1, MEGF9, MYCBP2, MYO1B, MYO1F, NEK7, NFAM1, NOTCH2, OBP2A, OGFRL1, OSBPL8, P2RY13, PALLD, PARVA, PCGF5, PCNX1, PCSK2, PERP, PGLYRP3, PI3, PICALM, PJA2, PKP1, PNLIPRP3,
PRNP, PTGFRN, PTHLH, PTPRZ1, QPCT, RAB31, RASGRP4, RASSF2, REEP3, RP11-1109M24.7, S100A7, S100A7A, SBSN, SCG5, SDC1, SERPINA12, SERPINB12, SERPINB4, SERPINB5, SFN, SGMS2, SH3GLB1, SIRPB1, SLC1A3, SLC46A2,
SLK, SOS2, SPARC, SPRR2E, SPRR2G, STAG1, STAT2, THBS1, TLN1, TM4SF4, TMEM154, TNFRSF10C, TNKS2, TNS4, TP63, TRIM29, TRIO, TTR, USP15, VPS13C, VSIR, WDFY3, WFDC5, ZNF148, ZNF750
